Organism: Homo sapiens
Source: miEAA, miRWalk Diseases mature

microRNAs (4):
hsa-miR-26a-5p, hsa-miR-34b-3p, hsa-miR-34c-5p, hsa-miR-637

microRNA set: Osteoporosis
